GO term: calcium activated phosphatidylcholine scrambling
Species: Bos taurus
Database: Gene Ontology annotations
Description: The movement of a population of phosphatidylcholine molecules from one leaflet of the plasma membrane bilayer to the opposite leaflet as a result of a calcium stimulus.
Identifier: GO:0061590
Parent terms: is a calcium activated phospholipid scrambling
Aspect: biological process
Evidence codes: IEA electronic annotation

Genes annotated directly (1):
- PLSCR4 (phospholipid scramblase 4): involved in, IEA
